Compound: azathioprine
Species: Homo sapiens
Database: DrugCentral

Targets (5):
- ABCC4 (ATP binding cassette subfamily C member 4 (PEL blood group)): transporter
- TPMT (thiopurine S-methyltransferase): enzyme
- ABCC5 (ATP binding cassette subfamily C member 5): transporter
- ABCG2 (ATP binding cassette subfamily G member 2 (JR blood group)): transporter
- RAC1 (Rac family small GTPase 1): enzyme
